GO term: regulation of Rho protein signal transduction
Species: Rattus norvegicus
Database: Gene Ontology annotations
Description: Any process that modulates the frequency, rate or extent of Rho protein signal transduction.
Identifier: GO:0035023
Parent terms: is a regulation of small GTPase mediated signal transduction
Regulates: regulates Rho protein signal transduction
Child terms with annotated genes: regulation of Cdc42 protein signal transduction (12); negative regulation of Rho protein signal transduction (28); positive regulation of Rho protein signal transduction (30)
Aspect: biological process
Evidence codes: IBA biological aspect of ancestor; IEA electronic annotation; IMP mutant phenotype; ISO sequence orthology; ISS sequence or structural similarity; NAS non-traceable author statement; TAS traceable author statement

Genes annotated directly (12):
- Arhgap20 (Rho GTPase activating protein 20): involved in, TAS PMID:15234003; IEA
- Arhgap4 (Rho GTPase activating protein 4): involved in, NAS PMID:12414125
- Arhgdib (Rho GDP dissociation inhibitor beta): involved in, IEA; ISO
- Arhgef2 (Rho/Rac guanine nucleotide exchange factor 2): acts upstream of or within, ISO | involved in, IBA
- Bcr (BCR activator of RhoGEF and GTPase): involved in, IBA; ISO
- Cdh2 (cadherin 2): involved in, IMP PMID:16515795
- Eps8l1 (EPS8 signaling adaptor L1): involved in, IBA; IEA; ISO
- Flot1 (flotillin 1): acts upstream of or within, ISO
- Kank2 (KN motif and ankyrin repeat domains 2): involved in, ISS; IEA; ISO
- Myo9b (myosin IXb): involved in, ISS; ISO
- Ophn1 (oligophrenin 1): involved in, IEA; ISO
- Pkp4 (plakophilin 4): involved in, IEA; ISO

Genes annotated directly: involved in, IBA (7):
Abr Dock11 Dock8 Dlc1 Arhgef28 Stard13 Eps8

Genes annotated directly: involved in, IEA (17):
- 1700006A11Rikl (RIKEN cDNA 1700006A11 gene like)
- AABR07009260.1
- Cdc42se1 (CDC42 small effector 1)
- Cdc42se2 (CDC42 small effector 2)
- LOC102550446 (rho GTPase-activating protein 20-like)
- LOC120093152 (rho GTPase-activating protein 20-like)
- LOC120100814 (rho GTPase-activating protein 20-like)
- LOC120100815 (rho GTPase-activating protein 20-like)
- LOC134478921 (uncharacterized LOC134478921)
- LOC134485905 (uncharacterized LOC134485905)
- LOC134485907 (rho GTPase-activating protein 20-like)
- Ralbp1l1 (ralA binding protein 1 like 1)
- Tagap (T-cell activation RhoGTPase activating protein)
- Tgap1 (GTPase activating protein testicular GAP1)
- Tgap1l5 (GTPase activating protein testicular GAP1 like 5)
- Tgap1l6 (GTPase activating protein testicular GAP1 like 6)
- Tgap1l9 (GTPase activating protein testicular GAP1 like 9)

Genes annotated directly: involved in, ISO (4):
Arhgdia, Eps8l2, Kank1, Synpo2

Shown not to apply (1):
- Pdcd10 (programmed cell death 10): involved in, ISO

Further genes annotated to more specific terms (67):
- Abca1 (ATP binding cassette subfamily A member 1)
- Abl1 (ABL proto-oncogene 1, non-receptor tyrosine kinase)
- Abl2 (ABL proto-oncogene 2, non-receptor tyrosine kinase)
- Abra (actin-binding Rho activating protein)
- Adgrg1 (adhesion G protein-coupled receptor G1)
- Adra1a (adrenoceptor alpha 1A)
- Adra1b (adrenoceptor alpha 1B)
- Akap13 (A-kinase anchoring protein 13)
- Apoa1 (apolipoprotein A1)
- Apoc3 (apolipoprotein C3)
- Apoe (apolipoprotein E)
- Arap3 (ArfGAP with RhoGAP domain, ankyrin repeat and PH domain 3)
- Arhgap30 (Rho GTPase activating protein 30)
- Arhgap35 (Rho GTPase activating protein 35)
- Arhgap42 (Rho GTPase activating protein 42)
- Arhgef10 (Rho guanine nucleotide exchange factor 10)
- Arhgef15 (Rho guanine nucleotide exchange factor 15)
- Arhgef16 (Rho guanine nucleotide exchange factor 16)
- Arhgef5 (Rho guanine nucleotide exchange factor 5)
- Arrb1 (arrestin, beta 1)
- Bcl6 (BCL6, transcription repressor)
- Ccdc125 (coiled-coil domain containing 125)
- Ccl19 (C-C motif chemokine ligand 19)
- Ccr7 (C-C motif chemokine receptor 7)
- Chordc1 (cysteine and histidine rich domain containing 1)
- Col3a1 (collagen type III alpha 1 chain)
- Csnk1a1 (casein kinase 1, alpha 1)
- Cul3 (cullin 3)
- Erbb2 (erb-b2 receptor tyrosine kinase 2)
- F11r (F11 receptor)
- F2r (coagulation factor II (thrombin) receptor)
- F2rl1 (F2R like trypsin receptor 1)
- Fermt2 (FERM domain containing kindlin 2)
- Flcn (folliculin)
- Fxr1 (FMR1 autosomal homolog 1)
- Gpr4 (G protein-coupled receptor 4)
- Gpr55 (G protein-coupled receptor 55)
- Heg1 (heart development protein with EGF-like domains 1)
- Itga3 (integrin subunit alpha 3)
- Itgb1 (integrin subunit beta 1)
- Kctd10 (potassium channel tetramerization domain containing 10)
- Kctd13 (potassium channel tetramerization domain containing 13)
- Lpar1 (lysophosphatidic acid receptor 1)
- Lpar2 (lysophosphatidic acid receptor 2)
- Mcf2l (MCF.2 cell line derived transforming sequence-like)
- Mir21 (microRNA 21)
- Mir223 (microRNA 223)
- Myoc (myocilin)
- Ngfr (nerve growth factor receptor)
- Nrp1 (neuropilin 1)
- Pdgfrb (platelet derived growth factor receptor beta)
- Plxnb1 (plexin B1)
- Prag1 (PEAK1 related kinase activating pseudokinase 1)
- Ralbp1 (ralA binding protein 1)
- Rasip1 (Ras interacting protein 1)
- Ripor1 (RHO family interacting cell polarization regulator 1)
- Ripor2 (RHO family interacting cell polarization regulator 2)
- Rit2 (Ras-like without CAAX 2)
- Robo1 (roundabout guidance receptor 1)
- Rtn4r (reticulon 4 receptor)
- Scai (suppressor of cancer cell invasion)
- Sema4d (semaphorin 4D)
- Synpo2l (synaptopodin 2-like)
- Tax1bp3 (Tax1 binding protein 3)
- Tek (TEK receptor tyrosine kinase)
- Tnfaip1 (TNF alpha induced protein 1)
- Tns3 (tensin 3)
